Disease: IMPG1-related dominant retinopathy
Species: Homo sapiens
Database: GenCC gene-disease validity submissions
Identifier: MONDO:1040036

Genes (1):
- IMPG1 (interphotoreceptor matrix proteoglycan 1): definitive (autosomal dominant, ClinGen) PMID:10601738 PMID:14691150
